Organism: Rattus norvegicus
Source: Rat Genome Database, Mammalian Phenotype annotations

Genes whose perturbation gives this phenotype (1):
- Adamts13 (ADAM metallopeptidase with thrombospondin type 1 motif, 13): PMID:41915891

Phenotype: abnormal kidney thrombosis
any anomaly in the formation or presence of one or more thrombi within the blood vessel network of the organ of secretion
Identifier: MP:0011507
Synonyms: kidney thrombi; renal thrombi; renal thrombosis
Parent terms: is a abnormal thrombosis
